# metanephric glomerulus vasculature development

Organism: Homo sapiens
Source: Harmonizome dataset GO Biological Process Annotations 2023
Set type: biological process
Association: gene-biological process associations from curated gene annotations
Measurement: association by literature curation

The biological process whose specific outcome is the progression of a metanephric glomerulus vasculature from an initial condition to its mature state. This process begins with the formation of the metanephric glomerulus vasculature and ends with the mature structure. The metanephric glomerulus vasculature is composed of the tubule structures that carry blood or lymph in the metanephric glomerulus. (Gene Ontology, GO_0072239)

Genes (1):
OXSR1

Link: http://amigo.geneontology.org/amigo/term/GO_0072239
